GO term: response to sorbitol
Species: Macaca mulatta
Database: Gene Ontology annotations
Description: Any process that results in a change in state or activity of a cell or an organism (in terms of movement, secretion, enzyme production, gene expression, etc.) as a result of a sorbitol stimulus.
Identifier: GO:0072708
Synonyms: response to glucitol
Parent terms: is a response to carbohydrate
Child terms with annotated genes: cellular response to sorbitol (1)
Aspect: biological process
Evidence codes: IEA electronic annotation

Genes annotated directly (2):
- KAT7 (lysine acetyltransferase 7): involved in, IEA
- CDT1 (chromatin licensing and DNA replication factor 1): involved in, IEA

Further genes annotated to more specific terms (1):
MAPK13
